Organism: Drosophila melanogaster
Source: FlyEnrichr library GO Biological Process GeneRIF Predicted zscore
Set type: genes predicted for the term from their co-expression with genes already linked to it

Genes (28):
- Snr1 (Snf5-related 1)
- Su(H) (Suppressor of Hairless)
- Spc25 (Spc25)
- HDAC1 (Histone deacetylase 1)
- YL-1 (YL-1)
- wls (wntless)
- gammaTub23C (gamma-Tubulin at 23C)
- Cdk1 (Cyclin-dependent kinase 1)
- Dcp-1 (Death caspase-1)
- Kdm4A (Lysine demethylase 4A)
- Grip75 (Grip75)
- pnut (peanut)
- Bub3 (Bub3)
- MRG15 (MORF-related gene 15)
- SuUR (Suppressor of Under-Replication)
- Cdc6 (Cell division cycle 6)
- Cbp80 (cap binding protein 80)
- tgo (tango)
- His2Av (Histone H2A variant)
- Ada3 (transcriptional Adaptor 3)
- ix (intersex)
- CtBP (C-terminal Binding Protein)
- Caf1-55 (Chromatin assembly factor 1, p55 subunit)
- hpo (hippo)
- sstn (stepping stone)
- Hel25E (Helicase at 25E)
- Prp40 (pre-mRNA processing factor 40)
- Utx (Utx histone demethylase)

Set: negative regulation of transcription regulatory region DNA binding (GO:2000678)
